allergic contact dermatitis
Caenorhabditis elegans, Alliance of Genome Resources disease annotations

A contact dermatitis that is an allergic skin reaction to foreign chemical or substances leading to red, itchy, weepy reaction where the skin has come into contact with a substance that the immune system recognizes as foreign.

Identifier: DOID:3042
Synonyms: Allergic Contact Dermatitides; allergic eczema; Allergic Eczematous Dermatitides; Allergic Eczematous Dermatitis; atopic eczema
Parent terms: is a contact dermatitis; is a Delayed Hypersensitivity
Child terms with annotated genes: atopic dermatitis (28)
Evidence codes: IEA electronic annotation

Associated genes (10):
- ver-1 (Protein ver-1): marker via orthology, IEA based on FLT1 (Hsa), KDR (Hsa)
- zmp-3 (Matrix metalloproteinase-C): marker via orthology, IEA based on Mmp9 (Rno)
- haf-8 (HAlF transporter (PGP related)): implicated via orthology, IEA based on TAP2 (Hsa)
- zmp-2 (Matrix metalloproteinase-B): marker via orthology, IEA based on Mmp9 (Rno)
- K03B8.6 (uncharacterized protein): marker via orthology, IEA based on Mmp9 (Rno)
- ver-3 (Tyrosine-protein kinase receptor ver-3): marker via orthology, IEA based on FLT1 (Hsa), KDR (Hsa)
- ver-4 (Tyrosine-protein kinase receptor ver-4): marker via orthology, IEA based on FLT1 (Hsa), KDR (Hsa)
- zmp-5 (Peptidase metallopeptidase domain-containing protein): marker via orthology, IEA based on Mmp3 (Rno)
- zmp-6 (Peptidase metallopeptidase domain-containing protein): marker via orthology, IEA based on Mmp3 (Rno)
- haf-7 (HAlF transporter (PGP related)): implicated via orthology, IEA based on TAP2 (Hsa)

Further genes annotated to more specific terms (28):
adm-4, C29A12.6, cdh-8, ced-3, csp-1, csp-2, daf-12, F25D1.3, F46H5.4, F56A4.3, F56A4.4, gst-1, gst-10, gst-23, gst-25, gst-41, nfki-1, nhr-141, nhr-168, nhr-48, ocr-1, ocr-2, ocr-4, osm-9, R193.2,
soc-2, sta-1, Y45G12C.3
